Organism: Homo sapiens
Source: DSigDB
Evidence: Therapeutic Target Database

Inhibitor (5):
CCNA2 CCNE1 CDK2 CDK9 PCNA

Compound: AGN-PC-0MWF7I
